Gene set: negative regulation of DNA-binding transcription factor activity
Species: Homo sapiens
Database: Harmonizome dataset GO Biological Process Annotations 2025
Link: http://amigo.geneontology.org/amigo/term/GO:0043433
Set type: biological process
Association: gene-biological process associations from curated gene annotations
Measurement: association by literature curation

Genes (123):
ACOD1, ADGRG3, ADORA3, AIM2, ANXA4, ARRB1, ARRB2, BCL3, BHLHE40, BMP7, BRMS1L, BTRC, CACTIN, CD200, CDK5RAP3, CEBPG, CHORDC1, CHUK, CMKLR1, COMMD1, COMMD6, COMMD7, CTNNBIP1, CYLD, CYP1B1,
DAB2IP, DNAJA3, EGLN1, EIF2AK4, EOMES, ERBIN, ESR1, FLNA, FOXA2, FOXH1, FOXJ1, FOXP3, FOXS1, FZD6, GFI1, GLIS2, HAND1, HAVCR2, HDAC2, HDAC4, HEYL, ID1, ID2, ID3, IRAK3,
ITCH, KDM1A, LOC102724428, LONP1, LRRC14, MAD2L2, MAP3K10, MEN1, MTURN, NFKBIA, NFKBIL1, NLRC3, NLRC5, NLRP12, NLRP2B, NR0B1, NR0B2, NUPR1, NWD1, OTULIN, PARP10, PAXIP1, PBX1, PEX14, PHB2,
PIAS2, PKHD1, PLA2G10, POU4F2, PPP2CB, PRMT2, PROX1, PSMD10, PTCH1, PTGIS, PYCARD, PYDC1, PYDC2, RB1, RBCK1, RNF2, RWDD3, SETD6, SFRP4, SIRT1, SIVA1, SP100, SPI1, SUFU, SUMO1,
TAF3, TAX1BP1, TBX6, TBXT, TCEAL7, TCF7L2, TFDP3, TMIGD3, TNFAIP3, TNFRSF4, TNFSF4, TRAF3, TRIB1, TRIM21, TRIM37, TRIM40, UFL1, USP7, WWP2, XCL1, ZC3H12A, ZNF431, ZNF675
